# GO0061036 positive regulation of cartilage development

Organism: Homo sapiens
Source: miEAA, miRWalk GO mature

microRNAs (24):
- hsa-let-7b-5p
- hsa-miR-1-3p
- hsa-miR-101-3p
- hsa-miR-124-3p
- hsa-miR-145-5p
- hsa-miR-155-5p
- hsa-miR-16-5p
- hsa-miR-186-5p
- hsa-miR-194-5p
- hsa-miR-199a-5p
- hsa-miR-204-5p
- hsa-miR-205-5p
- hsa-miR-21-5p
- hsa-miR-26a-5p
- hsa-miR-26b-5p
- hsa-miR-29b-3p
- hsa-miR-30a-3p
- hsa-miR-30a-5p
- hsa-miR-30b-5p
- hsa-miR-30c-5p
- hsa-miR-30d-5p
- hsa-miR-335-5p
- hsa-miR-499a-5p
- hsa-miR-92a-3p
